Organism: Pseudomonas aeruginosa PAO1
Source: Gene Ontology annotations
Aspect: biological process
Evidence codes: IMP mutant phenotype

Genes annotated directly (3):
- armR (MexR antirepressor ArmR): involved in, IMP PMID:15387820
- PA2523 (two-component response regulator): involved in, IMP PMID:14679195
- PA5471 (hypothetical protein): involved in, IMP PMID:16484195

GO term: positive regulation of transporter activity
Any process that activates or increases the activity of a transporter.
Identifier: GO:0032411
Synonyms: up regulation of transporter activity; up-regulation of transporter activity; upregulation of transporter activity
Parent terms: is a positive regulation of molecular function; is a positive regulation of transport
